microRNA set: CENPP
Species: Homo sapiens
Database: miEAA, NPInter mature

microRNAs (7):
hsa-miR-4301 hsa-miR-122-3p hsa-miR-302f hsa-miR-558 hsa-miR-378a-3p hsa-miR-26b-3p hsa-miR-3175
